Disease: Chromosome Aberrations
Species: Homo sapiens
Database: DisGeNET, curated associations
UMLS: C0008625
Class: Cell or Molecular Dysfunction

Associated genes (16):
- NAT1 (N-acetyltransferase 1): score 0.30; CTD; 1 papers
- CDK6 (cyclin dependent kinase 6): score 0.30; CTD; 1 papers
- EPAS1 (endothelial PAS domain protein 1): score 0.30; CTD; 1 papers
- ERCC1 (ERCC excision repair 1, endonuclease non-catalytic subunit): score 0.30; CTD; 1 papers
- GSTM1 (glutathione S-transferase mu 1): score 0.30; CTD; 2 papers
- GSTP1 (glutathione S-transferase pi 1): score 0.30; CTD; 1 papers
- GSTT1 (glutathione S-transferase theta 1): score 0.30; CTD; 3 papers
- KMT2A (lysine methyltransferase 2A): score 0.30; CTD; 1 papers
- MYCN (MYCN proto-oncogene, bHLH transcription factor): score 0.30; CTD; 1 papers
- OGG1 (8-oxoguanine DNA glycosylase): score 0.30; CTD; 1 papers
- SULT1A2 (sulfotransferase family 1A member 2): score 0.30; CTD; 1 papers
- SULT1A1 (sulfotransferase family 1A member 1): score 0.30; CTD; 1 papers
- XPC (XPC complex subunit, DNA damage recognition and repair factor): score 0.30; CTD; 1 papers
- XRCC4 (X-ray repair cross complementing 4): score 0.30; CTD; 1 papers
- UBE2C (ubiquitin conjugating enzyme E2 C): score 0.30; CTD; 1 papers
- POT1 (protection of telomeres 1): score 0.30; CTD; 1 papers
